# fluid transport

Organism: Danio rerio
Source: ZFIN single-gene phenotypes, by affected structure or process
Aspect: biological process

The directed movement of substances that are in liquid form in normal living conditions into, out of or within a cell, or between cells, by means of some agent such as a transporter or pore.

Genes whose perturbation gives this phenotype (2):
- prickle1a (prickle homolog 1a): (disrupted) WT + MO1-prickle1a ZDB-PUB-101004-8
- rer1 (retention in endoplasmic reticulum sorting receptor 1): (disrupted) AB + MO2-rer1 ZDB-PUB-130403-6

Further genes annotated to more specific terms (2):
aqp1a.1, septin15

Identifier: GO:0042044
Parent terms: is a transport
Child terms with annotated genes: water transport (2)
